Organism: Homo sapiens
Source: Enrichr library DisGeNET
Set type: genes associated with a disease
Resource: https://www.disgenet.org

Genes (9):
- WNK4 (WNK lysine deficient protein kinase 4)
- SLC12A3 (solute carrier family 12 member 3)
- KCNMA1 (potassium calcium-activated channel subfamily M alpha 1)
- KLHL3 (kelch like family member 3)
- CUL3 (cullin 3)
- PRP4K (pre-mRNA processing factor kinase PRP4K)
- TRPV5 (transient receptor potential cation channel subfamily V member 5)
- NEK1 (NIMA related kinase 1)
- WNK1 (WNK lysine deficient protein kinase 1)

Set: PSEUDOHYPOALDOSTERONISM, TYPE IID
